Organism: Homo sapiens
Source: TransmiR v3, literature

Activated microRNAs (4):
- hsa-mir-203: HIEC, ChIP, EMSA; PMID 35856025
- hsa-mir-21: PMID 21956205
- hsa-mir-181a-2: feedback loop; PMID 21711587
- hsa-mir-181b-2: feedback loop; PMID 21711587

Transcription factor: TCF7L2 (transcription factor 7 like 2)
